GO term: aryl hydrocarbon receptor binding
Species: Bos taurus
Database: Gene Ontology annotations
Description: Binding to an aryl hydrocarbon receptor.
Identifier: GO:0017162
Parent terms: is a signaling receptor binding; is a RNA polymerase II-specific DNA-binding transcription factor binding
Aspect: molecular function
Evidence codes: IEA electronic annotation

Genes annotated directly: enables, IEA (6):
- BMAL1 (basic helix-loop-helix ARNT like 1)
- ARNT2 (aryl hydrocarbon receptor nuclear translocator 2)
- AIP (aryl hydrocarbon receptor interacting protein)
- TAF6 (TATA-box binding protein associated factor 6)
- NCOA2 (nuclear receptor coactivator 2)
- TAF4 (TATA-box binding protein associated factor 4)
